Organism: Homo sapiens
Source: RegNetwork

Targets (4):
ASGR1, ASGR2, ATP6V0C, SLC22A1

Regulator: CERS2 (ceramide synthase 2)
